primary coenzyme Q10 deficiency 2
Drosophila melanogaster, Alliance of Genome Resources disease annotations

A primary coenzyme Q10 deficiency that has material basis in an autosomal recessive mutation of the PDSS1 gene on chromosome 10p12.1.

Identifier: DOID:0070239
Synonyms: COQ10D2; deafness-encephaloneuropathy-obesity-valvulopathy syndrome; hearing loss-encephaloneuropathy-obesity-valvulopathy syndrome; PDSS1-RELATED CONDITION
Parent terms: is a coenzyme Q10 deficiency disease
Evidence codes: IEA electronic annotation

Associated genes (1):
- qless (qless): implicated via orthology, IEA based on PDSS1 (Hsa)
